GO term: protein dephosphorylation
Species: Rattus norvegicus
Database: Gene Ontology annotations
Description: The process of removing one or more phosphoric residues from a protein.
Identifier: GO:0006470
Synonyms: protein amino acid dephosphorylation
Parent terms: is a dephosphorylation; is a protein modification process
Child terms with annotated genes: peptidyl-tyrosine dephosphorylation (5); peptidyl-threonine dephosphorylation (4); peptidyl-serine dephosphorylation (2)
Aspect: biological process
Evidence codes: IDA direct assay; ISS sequence or structural similarity

Genes annotated directly (2):
- Stk11 (serine/threonine kinase 11): involved in, ISS PMID:15731909
- Ppp3ca (protein phosphatase 3 catalytic subunit alpha): involved in, IDA PMID:24018048

Genes annotated directly: involved in, ISS (10):
Dusp29, Mtm1, Pdxp, Ppm1a, Ppm1b, Ppp1cc, Ppp1r12a, Ppp2r2a, Ptpn6, Ptprc

Further genes annotated to more specific terms (7):
Dusp18 Dusp1 Pdp2 Ptprz1 Ptpn2 Ppp5c Dusp5
